NR1I3 (nuclear receptor subfamily 1 group I member 3)
Homo sapiens, ChEA3 tissue library, heart

Content: genes co-expressed with the factor in samples of this tissue

Co-expressed genes (300):
P2RX5-TAX1BP3, SYCP3, MMACHC, C1orf56, DDTL, PDZD7, APOC1P1, TTC22, RP11-758I14.3, ATP6V1C2, CCDC74BP1, HOXA13, BRF2, MTATP8P1, GATC, CIMIP2A, SH2D7, DEGS2, B3GNT4, GTF2IRD1P1, CNTD1, RNASEK-C17orf49, RSPH9, RP11-341N2.5, RP1-296G17.3,
FSCN3, NACA4P, CAPN12, ERN2, CATSPERH, RP11-290O12.1, POU5F1B, KMO, RSPO2, B3GAT2, SNX22, GPR37L1, AC009245.3, RP11-804M7.1, CENATAC, CTD-2192J16.22, RPL23AP57, EIF5AL1, RAD9A, CLDN22, RP11-468E2.2, P2RY11, RPL17-C18orf32, CCDC152, TFAP2A,
RP11-356M20.2, EGFL8, FOXQ1, RPS28, C5orf63, RPL23AP31, PITX1, GPR83, RPL10AP6, S100Z, HSH2D, NEUROD1, RPLP1, RPL23AP61, ARSG, CTC-479C5.12, PRICKLE4, CXCL14, CLDN10, RPS23, LDLRAD2, SLC30A8, DOC2A, HPCA, FOXP3,
CLEC1B, SPAG8, SLC19A1, CST4, ZBED2, RPL37A, RP11-529J17.3, PHYKPL, DEFA6, CRH, NUDT17, GS1-309P15.4, MED15P9, SLC4A5, AMZ2P1, RPS19, HPGD, RP11-312J18.5, DMRT1, TVP23A, AP000568.2, PFDN4, CABP7, SPDYA, GS1-393G12.13,
EME1, RPL31P11, CCN6, RPS2P7, TBCA, PABPC3, RPL12P13, KLLN, DLX5, ATP12A, RPS27A, NKAIN4, SYCE1L, GCC1, RP11-350G24.2, SNRPB2, RPS14, NAP1L1P3, GPR87, PDGFA, CMTM7, CYB5A, DAQB-143M3.10, RP11-179A10.2, CLUL1,
RP11-561B11.2, XAGE2, RPL34, IL18BP, XCL1, RP11-435I10.4, PLD4, EGFL6, RPL23AP38, PSMC1P10, RPL38, RPL21P134, RP1-292B18.1, RPS2P55, PRAC1, GRIN3B, EIF2S2P3, RPA3, HYPK, SNRPF, SST, HMGN1P38, TXNDC17, SPATS2L, SEM1,
RP11-38O23.4, CCNI2, NSA2, SERF1A, OXGR1, RPL36A, RPS26, PCDH11Y, S100A14, HMGB1P5, RBIS, PLAC8, SNRNP27, TREH, GSTA3, PTRHD1, PET100, BEX5, EPSTI1, SNRPG, NEUROD2, GGACT, AICDA, AL928654.7, CNIH4,
XXBAC-BCX105D18.9, CTB-96E2.2, GPR62, RP11-112J1.1, CASKIN1, FAM133DP, RP5-928E24.4, COMMD6, TRMT112, C1D, SETD6, ZNF736P9Y, CENPW, ACOT4, FIMP1, HOXD11, RP11-315D16.2, METTL5, TOMM7, MCMDC2, KLK2, RNF39, SDR16C5, BOLA2, POMP,
NLRP8, RPL37, PROSER2, MAGEA3, PRR27, PTCD1, RPL35A, TMA7, LSM8, UNC93A, LRRC75A, IER3IP1, CTSE, BRICD5, TPM4P1, TNIP3, RPSAP48, FGF23, ZNF428, DLX6, PCMTD1P7, PPT2-EGFL8, CLVS1, TOMM20L, KCNMB3,
TMEM229A, ANKS1B, NUCKS1P1, RP11-367E12.4, DMRTA2, TMEM79, GLCCI1, RP11-366M4.1, FRG1, PAX6, CAMLG, DPP10, CTD-2062F14.2, LYRM4, NSUN5P2, RP1-190J20.2, RPL31, KCTD19, CETN3, NECTIN4, MIF4GD, CLIC2, NOG, RASSF6, SNX6P1,
RPS27L, GATA3, DPPA3, HOXD13, PAGE4, LCMT2, TFB1M, RP11-15G8.1, POLR2E, NCR1, IMMP2L, CYRIB, PPP2R5E, AJAP1, RP11-1099M24.7, TMA16, SRP14, DENND1A, ECEL1P2, RP11-49K24.6, TOMM22, AGBL5, TMEM92, CIITA, TNFSF15,
MPLKIP, FRG1DP, RPL41, MRPL52, GTF2H5, ST13P12, LENG9, EEF1A1P25, WNT16, AARD, RPL31P63, AP4M1, RIMS2, PHLDA2, STK24, SMNDC1, SUPT3H, TCL1A, GGT6, LYPD4, AC005795.1, ANAPC11, RTRAF, NSUN5, CWC27
